Gene-disease associations from all sources, text mining included, DisGeNET
Organism: Homo sapiens

Refractory infantile spasms: CRH, CRHR1, POMC, ARX
Refractory juvenile myoclonic epilepsy: SCN1A
Refractory macrocytic anemia: RPS14
Refractory myoclonic epilepsy: SCN1A, SNX27
Refractory occipital lobe epilepsy: POLG
Refsum Disease, Adult, 1: PHYH
Refsum Disease, Adult, 2: PEX7
Refsum Disease, Phytanoyl-CoA Hydroxylase Deficiency: PEX7, PHYH
Refusal to Bear Weight: CRP
Regenerative anemia: P2RX1, FBXO7, HAMP
Reginato Schiapachasse syndrome: HPGD
Regional abnormality of skin: GSN, LMNA, UBE2A, ZMPSTE24
Regressing nevus: MLANA, PMEL, TYR, RTL1
Reis-Bucklers' corneal dystrophy: TGFBI, CDB2
Relapsing linear acantholytic dermatosis: ATP2C1
Relative erythrocytosis: VHL, IL6, CD177
Relatively short spine: TRPV4
Remitting seronegative symmetrical synovitis with pitting oedema syndrome: CRP, DPP4, MMP3, VEGFA
Renal Aminoacidurias: SUCLG1
Renal Angiomyoadenomatous Tumor: VHL, MME, CDC73
Renal Artery Disease: ACE
Renal Artery Obstruction: SOD1, SERPINC1
Renal Colic: ABCC6, LCN2, CRP, GPT, NOS3
Renal Failure, Progressive, with Hypertension: EXT1, UMOD
Renal Hypodysplasia, Nonsyndromic, 1: DSTYK
Renal Pelvis Adenocarcinoma: PCNA
Renal Pelvis Carcinoma: APC
Renal Pelvis Squamous Cell Carcinoma: SMUG1
Renal Pelvis and Ureter Urothelial Carcinoma: BCL2, MVP
Renal Tubular Acidosis, Distal, Autosomal Recessive, with Late-Onset Sensorineural Hearing Loss: ATP6V0A4
Renal Tubular Acidosis, Distal, With Normal Red Cell Morphology: SLC4A1
Renal Tubular Acidosis, Distal, with Progressive Nerve Deafness: ATP6V1B1, VAX2
Renal Tubular Acidosis, Proximal, With Ocular Abnormalities And Mental Retardation: SLC4A4
Renal Tubular Dysgenesis With Choanal Atresia And Athelia: AGT, AGTR1, ACE, REN
Renal Tubular Transport, Inborn Errors: CLCN5
Renal abnormalities: CIT
Renal abscess: HIF1A, LPL
Renal artery occlusion: ADM, BMP7, XDH
Renal calcium wasting: CLDN16, ADCY10, CLDN19
Renal cell carcinoma recurrent: FOLH1
